MPI
Homo sapiens, miEAA, NPInter mature

microRNAs (22):
- hsa-miR-185-3p
- hsa-miR-425-5p
- hsa-miR-362-5p
- hsa-miR-664a-3p
- hsa-miR-339-3p
- hsa-miR-1825
- hsa-miR-129-5p
- hsa-miR-214-5p
- hsa-miR-141-3p
- hsa-miR-30e-3p
- hsa-miR-509-3p
- hsa-miR-28-3p
- hsa-miR-339-5p
- hsa-miR-30b-3p
- hsa-miR-486-3p
- hsa-miR-877-3p
- hsa-miR-200a-5p
- hsa-miR-1231
- hsa-miR-324-3p
- hsa-miR-149-3p
- hsa-miR-30d-3p
- hsa-miR-139-3p
